Dyclonine
Homo sapiens, Enrichr library MAGMA Drugs and Diseases

Set type: genes mapped to variants associated with a trait
Resource: https://github.com/nybell/drugsets/tree/main/DATA/GENESETS

Genes (9):
- ALDH1A1 (aldehyde dehydrogenase 1 family member A1)
- CYP1A2 (cytochrome P450 family 1 subfamily A member 2)
- CYP2C9 (cytochrome P450 family 2 subfamily C member 9)
- CYP2D6 (cytochrome P450 family 2 subfamily D member 6 (gene/pseudogene))
- EHMT2 (euchromatic histone lysine methyltransferase 2)
- GMNN (geminin DNA replication inhibitor)
- SCN10A (sodium voltage-gated channel alpha subunit 10)
- SCN5A (sodium voltage-gated channel alpha subunit 5)
- VDR (vitamin D receptor)
